# Pleomorphic xanthoastrocytoma

Organism: Homo sapiens
Source: Enrichr library Rare Diseases AutoRIF ARCHS4 Predictions
Set type: genes associated with a disease
Resource: https://amp.pharm.mssm.edu/geneshot/

Genes (200):
ABL1 ACIN1 AKT1 ALYREF ANAPC2 ANKRD52 AP3D1 APH1A ARHGAP35 ATAD3A ATN1 ATXN2L ATXN7L3 BAG6 BLTP2 BSG BTBD2 CABIN1 CAD CALR CARM1 CCAR2 CDC42BPB CDK16 CENPB
CHD4 CHERP CLPTM1 CLUH CMTR1 CNOT1 CNOT3 CPSF7 CSNK1G2 DAZAP1 DCAF15 DDB1 DDX54 DHX37 DIDO1 DNM2 DVL3 E2F1 EEF2 EIF3B EIF4G1 EIF4H ERF FAM168B FBXL19
FOXM1 FUS GANAB GATAD2A GCN1 GNB1 GNB2 GTF3C1 H2AX HCFC1 HDGF HDLBP HIRA HNRNPL HNRNPU HNRNPUL1 HTT HUWE1 ILF3 INCENP INPPL1 INTS1 IRAK1 IRF2BP1 KDM3B
KDM5C KHSRP KIFC1 KLF16 KPNB1 LARP1 LMNB1 LMNB2 LONP1 LRRC59 MAZ MCM2 MCM3AP MEN1 MLLT1 MOGS MTA1 MTA2 MYBBP1A MYBL2 NACC1 NCAPD2 NCOR2 NELFB NONO
NOP9 NSD2 NUP153 NUP188 NUP205 NUP210 PBX2 PCNX3 PES1 PHRF1 PIP5K1A PKM PLCG1 POLD1 POLR2A POLRMT POM121 PPP5C PPP6R1 PRKCSH PRKDC PRPF19 PRPF8 PRR12 PRRC2A
PRRC2B PSMD3 PTBP1 PTPA PTPN23 RAB35 RAD23B RAI1 RANGAP1 RAVER1 RBM15B RCC2 REPIN1 REXO1 RNF40 RPTOR SART1 SBF1 SCAF1 SCRIB SEC16A SEC61A1 SENP3 SEPTIN9 SETD1A
SF1 SF3A1 SF3A2 SLC4A2 SLC7A1 SMARCD1 SMG5 SMPD4 SNRNP200 SPINDOC SRCAP SREBF2 SRRM2 SRRT SSRP1 STRN4 SUPT5H SUPT6H SYMPK SZRD1 TAF15 TAOK2 TCF20 TCF3 THOP1
TKT TMEM259 TNPO2 TRAF7 TRIM28 TRRAP U2AF2 UBA1 UBQLN4 UBR4 UBTF UPF1 USP19 USP5 VARS1 WDR5 XAB2 YBX1 ZBTB12 ZC3H7B ZDHHC5 ZNF598 ZNF768 ZNF777 ZNF865
